Gene set: hsa-miR-450b-3p
Species: Homo sapiens
Database: Harmonizome dataset TargetScan Predicted Nonconserved microRNA Targets
Link: http://www.targetscan.org/cgi-bin/targetscan/vert_70/targetscan.cgi?mirg=hsa-miR-450b-3p
Set type: microRNA
Association: target gene-microRNA associations predicted using nonconserved miRNA seed sequences
Measurement: association by computational motif search

Genes (324):
DPY19L4, GPC4, WNK4, EVPL, SCN8A, INTS9, HSP90B1, IL11, LARP4, POLQ, PRDM16, C6orf136, SELENOT, CPB1, SCML4, C5orf15, ADGRF5, WBP1L, PPEF1, CCDC30, TMED2, RFC3, PADI4, NSFL1C, RAP1GAP2,
SKP1, ITLN1, DIO2, MACF1, SEC14L1, GABRG2, DCTN4, SPACA7, TGM2, USP13, H4C14, H4C15, EYS, LCE3C, SFXN3, SH2D2A, TAF1L, UTRN, FAM199X, DACT1, NEK5, EVA1C, SOX2, SYNCRIP, GPR6,
PGCKA1, ZNF862, PBXIP1, F8, ADAM12, HMCN1, OSBP, TMEM139, TRAK2, ENO2, KRTAP17-1, FGF23, RPGR, PPTC7, KCNJ6, MAP7D2, ADSS1, GPR155, GNPNAT1, FARSB, NECTIN2, RASGEF1B, HMGN5, KIF20B, TSTD2,
GALNT10, LYNX1, ZNF154, LMCD1, ESRP2, NOL3, ELF2, ZNF708, ABAT, ZNF875, SEL1L, PAQR9, LMBR1L, MYO19, PSMD14, GPR180, CLDN10, SCD5, GTF3C5, KDM8, IKZF1, CELSR3, XKR8, OGN, GPRASP1,
ITGB1BP1, HSPA5, SERPINF2, ZNF169, INTS3, DDIT4L, C10orf71, HPCAL1, ZNF280D, SNX21, LCE1A, SUMO1, GPX6, CD55, SAP30BP, C8orf82, ASPH, DDX52, ZDHHC9, LYRM7, FANK1, PAPOLG, UBA7, MTAP, CDK2,
ODF2L, ITIH6, ZNF148, KLF8, PAQR3, TMEM182, MC2R, SACK1F, MAP7D3, ANKFY1, REPIN1, CDK18, TUBGCP5, RCN1, TTLL11, CYREN, LCN10, ZNF526, HMGCS2, FCGR2B, TROAP, CRAMP1, TCHP, DCUN1D1, C2orf68,
XAF1, BAHD1, ECHDC1, EPHX2, THPO, WDR36, ZFP1, HNMT, HLF, PCDH18, CDC73, MED14, KRT74, NNT, HEATR1, SPTLC1, TSC1, UCHL5, ZNF407, WFDC13, SLC25A23, KDM1A, TRAF5, LIFR, FOXE3,
CLLU1, APLNR, DENND2C, CFLAR, IQCH, TAFA2, TMEM231, GOLGA7, ARHGEF11, SLC39A2, BKGD, ATG5, GEMIN7, MAPDA, KPTN, LIF, CLDN18, SEPTIN4, AQP7, ZMYND11, GALNT12, STX3, TTC17, CYSLTR2, SAXO6,
ACOX1, TRPM6, ANKLE2, DNAJC5G, MAPK14, CPNE1, ABLIM2, TRIM2, AHCYL1, CEACAM7, SOD2, CRACD, ACSL5, ANKRD28, FBXO45, SUSD6, CYP4V2, RGCC, RNASE2, VWA2, ZNF232, PDCD1LG2, ERCC8, FAM222A, MLPH,
CARINH, FAM153B, MYCBP, IFT46, ZNF22-AS1, RNF152, SHISA9, RNGTT, PROP1, CYP19A1, VPS39, SLC39A4, CNOT4, STIM1, CD47, KMO, CHRDL1, HYCC1, KCNJ1, TBK1, DDX18, TRMT5, TEK, SLAMF6, GPR82,
MRPS30, HCP5, OR4A5, ASB2, TRIM68, GNPDA1, UBQLNL, CNGA2, AMT, SRSF12, PLGLB1, KRI1, POFUT3, TTPAL, RNASE3, EBLN2, IFNG, ETS1, PLGLB2, CDON, CELA3B, USP29, CELA3A, RFFL, SLC46A3,
WEE2, LILRA6, DCAF4L2, UNC119, GTF3C2, IDH3G, IKBKE, EZR, CBX7, CCNB1IP1, ADM2, F13A1, IL20RA, PAG1, TUBB, TNFRSF11B, SNAP23, NSD2, TPRX1, CDH23, ROCK2, AGER, CPN2, SNRNP27, ANKRD26,
COPZ2, DEDD2, SETBP1, ATP2B1, TSHZ3, MAB21L3, ZNF146, INO80C, CASKIN2, IL2, CMTM8, BAALC, LIMCH1, THNSL2, CRTC3, DCAF4, SURF6, SAMD9L, VPS13C, MMP1, P2RX5, RAB36, PATE4, RSRC1
